Organism: Macaca mulatta
Source: Gene Ontology annotations
Aspect: molecular function
Evidence codes: IBA biological aspect of ancestor; IEA electronic annotation

Genes annotated directly: enables, IEA (8):
- JMJD6
- KDM1A
- KDM4A
- KDM4B
- KDM4D
- KDM6A
- PHF8 (PHD finger protein 8)
- UTY (ubiquitously transcribed tetratricopeptide repeat containing, Y-linked)

Shown not to apply (1):
- JARID2 (jumonji and AT-rich interaction domain containing 2): enables, IBA

Further genes annotated to more specific terms (23):
A0A1D5QI20, RSBN1, KDM2A, KDM8, KDM5A, A0A5F7ZXV8, HR, RAD23A, RIOX2, KDM5B, KDM5C, KDM7A, RAD23B, KDM6B, RIOX1, KDM4C, KDM3B, JMJD1C, PHF2, KDM5D, KDM2B, KDM3A, KDM1B

GO term: histone demethylase activity
Catalysis of the removal of a methyl group from a histone.
Identifier: GO:0032452
Parent terms: is a protein demethylase activity; is a histone modifying activity
Child terms with annotated genes: histone H3 demethylase activity (28); histone H4 demethylase activity (8)
